Ornithine delta-aminotransferase (OAT)
Therapeutic Target Database, literature-reported target

Gene: OAT
Synonyms: Ornithine--oxo-acid aminotransferase; Ornithine aminotransferase, mitochondrial
Class: Transaminase
EC number: EC 2.6.1.13
Function: Catalyzes the transfer of the delta-amino group from L-ornithine.

Drugs by highest clinical status
Investigative: Canaline (inhibitor)
